increased feces bile salt level
Mus musculus, Mouse Genome Informatics, Mammalian Phenotype annotations of single-gene genotypes

increase in the amount of bile acids found in the feces

Identifier: MP:0014478
Synonyms: elevated faeces bile salt amount; increased feces bile salt content
Parent terms: is a increased bile salt level; is a abnormal feces bile salt level

Genes whose perturbation gives this phenotype (1):
- Slc10a2 (solute carrier family 10, member 2): Slc10a2<tm1Pda>/Slc10a2<tm1Pda> PMID:12819193
